DHRS9 (Homo sapiens): relations recorded in MSigDB transcription factor motif sets

DHRS9 has its expression controlled by LEF1; TCF3.